voltage-gated calcium channel activity (GO:0005245)
Caenorhabditis elegans, WormEnrichr library GO Molecular Function 2018

Set type: genes annotated to a Gene Ontology molecular function

Genes (9):
cca-1, ccb-1, ccb-2, clhm-1, egl-19, stg-1, stg-2, unc-2, unc-36
